# long QT syndrome 2

Organism: Xenopus laevis
Source: Alliance of Genome Resources disease annotations
Evidence codes: IEA electronic annotation

A long QT syndrome that has material basis in dominant inheritance of mutation in the KCNH2 gene on chromosome 7q36.1.

Associated genes (2):
- kcnh2.L (potassium channel, voltage gated eag related subfamily H, member 2 L homeolog): implicated via orthology, IEA based on KCNH2 (Hsa)
- kcnh2.S (potassium channel, voltage gated eag related subfamily H, member 2 S homeolog): implicated via orthology, IEA based on KCNH2 (Hsa)

Identifier: DOID:0110645
Synonyms: KCNH2-RELATED LONG QT SYNDROME; LONG QT SYNDROME, BRADYCARDIA-INDUCED; LQT2
Parent terms: is a autosomal dominant disease; is a digenic disease; is a long QT syndrome
